Cerebral Ischemia
Homo sapiens, DisGeNET, curated associations

UMLS: C0917798
Class: Pathologic Function

Associated genes (60):
- CCL2 (C-C motif chemokine ligand 2): score 0.50; CTD; 2 papers
- ASIC1 (acid sensing ion channel subunit 1): score 0.30; CTD; 1 papers
- ADD3 (adducin 3): score 0.30; CTD; 1 papers
- PARP1 (poly(ADP-ribose) polymerase 1): score 0.30; CTD; 1 papers
- ALB (albumin): score 0.30; CTD; 1 papers
- BDNF (brain derived neurotrophic factor): score 0.30; CTD; 1 papers
- CASP3 (caspase 3): score 0.30; CTD; 2 papers
- CASP9 (caspase 9): score 0.30; CTD; 1 papers
- CAT (catalase): score 0.30; CTD; 1 papers
- CEBPB (CCAAT enhancer binding protein beta): score 0.30; CTD; 1 papers
- CHRM1 (cholinergic receptor muscarinic 1): score 0.30; CTD; 1 papers
- CCR4 (C-C motif chemokine receptor 4): score 0.30; CTD; 1 papers
- ACE (angiotensin I converting enzyme): score 0.30; CTD; 1 papers
- EGR1 (early growth response 1): score 0.30; CTD; 1 papers
- F2 (coagulation factor II, thrombin): score 0.30; CTD; 2 papers
- F5 (coagulation factor V): score 0.30; CTD; 1 papers
- GPX1 (glutathione peroxidase 1): score 0.30; CTD; 1 papers
- HIF1A (hypoxia inducible factor 1 subunit alpha): score 0.30; CTD; 1 papers
- ICAM1 (intercellular adhesion molecule 1): score 0.30; CTD; 2 papers
- IL1A (interleukin 1 alpha): score 0.30; CTD; 1 papers
- IL1B (interleukin 1 beta): score 0.30; CTD; 4 papers
- IL1RN (interleukin 1 receptor antagonist): score 0.30; CTD; 1 papers
- IL6 (interleukin 6): score 0.30; CTD; 2 papers
- IL10RB (interleukin 10 receptor subunit beta): score 0.30; CTD; 1 papers
- IL12RB1 (interleukin 12 receptor subunit beta 1): score 0.30; CTD; 1 papers
- IL17A (interleukin 17A): score 0.30; CTD; 1 papers
- IL18 (interleukin 18): score 0.30; CTD; 1 papers
- CXCL10 (C-X-C motif chemokine ligand 10): score 0.30; CTD; 1 papers
- JUN (Jun proto-oncogene, AP-1 transcription factor subunit): score 0.30; CTD; 1 papers
- MMP9 (matrix metallopeptidase 9): score 0.30; CTD; 1 papers
- MPO (myeloperoxidase): score 0.30; CTD; 1 papers
- MTHFR (methylenetetrahydrofolate reductase): score 0.30; CTD; 1 papers
- NFKB1 (nuclear factor kappa B subunit 1): score 0.30; CTD; 1 papers
- NFKBIA (NFKB inhibitor alpha): score 0.30; CTD; 1 papers
- NOS2 (nitric oxide synthase 2): score 0.30; CTD; 2 papers
- PLAT (plasminogen activator, tissue type): score 0.30; CTD; 24 papers
- PLAU (plasminogen activator, urokinase): score 0.30; CTD; 4 papers
- MAPK1 (mitogen-activated protein kinase 1): score 0.30; CTD; 1 papers
- MAPK3 (mitogen-activated protein kinase 3): score 0.30; CTD; 1 papers
- MAP2K1 (mitogen-activated protein kinase kinase 1): score 0.30; CTD; 1 papers
- PTGS2 (prostaglandin-endoperoxide synthase 2): score 0.30; CTD; 4 papers
- RB1 (RB transcriptional corepressor 1): score 0.30; CTD; 1 papers
- RELA (RELA proto-oncogene, NF-kB subunit): score 0.30; CTD; 1 papers
- CCL3 (C-C motif chemokine ligand 3): score 0.30; CTD; 2 papers
- CCL4 (C-C motif chemokine ligand 4): score 0.30; CTD; 1 papers
- CCL11 (C-C motif chemokine ligand 11): score 0.30; CTD; 1 papers
- SELE (selectin E): score 0.30; CTD; 1 papers
- SOD1 (superoxide dismutase 1): score 0.30; CTD; 1 papers
- SOD2 (superoxide dismutase 2): score 0.30; CTD; 3 papers
- STAT3 (signal transducer and activator of transcription 3): score 0.30; CTD; 1 papers
- TNF (tumor necrosis factor): score 0.30; CTD; 1 papers
- TNFRSF1A (TNF receptor superfamily member 1A): score 0.30; CTD; 1 papers
- TNFRSF1B (TNF receptor superfamily member 1B): score 0.30; CTD; 1 papers
- TP53 (tumor protein p53): score 0.30; CTD; 1 papers
- UCP2 (uncoupling protein 2): score 0.30; CTD; 1 papers
- DYNLL1 (dynein light chain LC8-type 1): score 0.30; CTD; 1 papers
- IL17RA (interleukin 17 receptor A): score 0.30; CTD; 1 papers
- BBC3 (BCL2 binding component 3): score 0.30; CTD; 1 papers
- CYCS (cytochrome c, somatic): score 0.30; CTD; 1 papers
- DIABLO (diablo IAP-binding mitochondrial protein): score 0.30; CTD; 1 papers
